Organism: Mus musculus
Source: Enrichr library ChEA 2022
Set type: target genes near binding peaks of a transcription factor in ChIP experiments
Resource: https://maayanlab.cloud/chea3/

Genes (854):
App Sema6a Acat1 Sox11 Atf3 Adamts19 Sgpp2 Kif21a Rap2b Shc3 Disc1 Tiam2 Pcdhga3 Hmx3 Lrrtm3 Trpc6 Edaradd Grap2 Pkp1 Map3k1 Pabpc4 Ube2j1 Foxl2 Tlx1 Gabra2
Snx8 Sall1 Slc16a9 Pcdh7 Gab2 Cyp26a1 Dkk1 Tex12 Cacna1e Fosb Fign Nes Otx1 Hsf4 Shh Gatm Adra2b Alx3 Phf7 Pcdhgc5 St6gal1 Epha5 Nfix Smarca2 Slco2a1
Cdh4 Meis1 Pcdhga11 Pax9 Thbd Rasa3 Setdb1 Rab20 Ptpru Pcdhga10 Unc5c Pcdh18 Tbx15 Fgf9 Emilin3 Klhl5 Sidt1 Sema3a Lrp8 Tdrd1 Myb Wdr27 Zfpm2 Cpne5 Efna5
Agbl2 Fzd7 Hoxb6 Fgf5 Nfatc1 Spon1 Zc3hav1 Lrig3 Sez6 Rbp4 Nsun3 Nt5e Ebf4 Pdgfra Sema6d Galr3 Plxnc1 Rnf168 Kcna3 Ppp1r14c Hoxb7 Rpusd4 Nr2e1 St8sia4 Cds1
Neurog2 Hoxd11 Dusp7 Kirrel3 Tuft1 Cck Plscr4 Kcna7 Pax1 Sfrp2 Ptprs Kctd6 Irs4 Foxc1 Lmo1 Peg10 Ybx2 Itsn1 Ctdsp1 Wnt1 Creb1 Cdk5r2 Ythdf2 Kcns3 Crmp1
Tpm2 Npas2 Pcdhga9 Dmrta1 Fxyd7 Angpt1 Hoxd13 Pcsk5 Hoxc13 Cyp24a1 Actrt3 Gphn Edil3 Dmrt3 Grin2a Yaf2 Ube2e1 Wnt3 Frzb Pmaip1 Fzd3 Dab1 Fzd1 Fgf3 Aldh1a2
Dll1 Hand1 Trhde Bmi1 Hhip Id3 Gtf2h1 Hoxa6 Rspo1 Gdf7 Wnt16 Mark3 Ar Galnt12 Cnr1 Foxd4 Chst7 Cacng4 Tll1 Barx2 Grik2 Adcy9 Card10 Usp25 St8sia6
Fzd2 Sez6l Sox30 Slc39a10 Six2 Srd5a2 Sstr4 Cpne7 Gtf2f2 Barx1 Pax3 Gmfb Bmp3 Mmp16 Bdnf Nkx6-2 Irx3 Cited1 Adm Pcsk1 Adamts1 Adamts5 Bcl2l11 Adora2b Traf5 Dlx3
Ina Stk31 Ebf2 Sgce Col27a1 Ptger4 Lrfn5 Hspa1l Tbx4 Phlda2 Twist2 Gna12 Dusp6 Otp Cited4 Tbx2 Gab1 Ripk4 Ccnd2 Smo Nkx2-5 Phf6 Parp12 Fzd8 Phf13
Pax8 Tlx2 Abca1 Mafb Flt3 Lhx5 Helt Wnt5a Sox21 Tulp1 Crabp1 Rrs1 Gsg1 Slc38a4 Foxf2 Slc33a1 Pcdhgb7 Camk2d Ifrd2 Onecut3 Cebpa Hmgn3 Kcnf1 Il15ra Col2a1
Tox Sox3 Rtn4rl1 Adam32 Daam2 Pgd Pde3a Tec Tesc Ap3s1 Pax7 Cyp1b1 Tnfrsf19 Foxa2 Pdyn Gata5 Cbs Scube1 Vps16 Ddx17 Psmb5 Isl2 Ednrb Tmeff2 Npr3
Osr1 Mafa Tdrd6 Fgf16 Crhr1 Col4a2 Cabp7 Esx1 Fbn1 Gabrb1 Ntrk3 Ndufa13 Elovl4 Raet1e Prdm1 Lmbrd1 Cuedc1 Paqr9 Grik1 Prox1 Cryzl1 Cdh8 Fndc3a Wt1 Cacna2d3
Igfbp5 Cc2d1b Ebf1 Rps6ka4 Btbd9 Adra1d Snx9 Grm7 Ubb Mc4r Fbn2 Ror2 Lnx2 Snx6 Kcng3 Ddit4l Lrrtm1 Nkx2-2 Rtn4rl2 Ntn1 Tcf21 Bmp7 Nkx2-4 Tbx3 Gdnf
Arhgap20 Phox2b Prdm16 Galnt6 Dbx1 Map3k5 Mpdz Slc25a31 Hoxb8 Cacnb3 Lef1 Neurod2 Arg2 Zfpm1 Camk1d Sfrp5 Foxa1 Fev Fst Slc1a3 Sgpp1 Unc13b Vwa2 Pou4f3 Cxxc4
Hes7 Trpc4 Hapln4 Baiap2l1 Tdrkh Pdik1l Nkx2-6 Panx1 Hpse Znrf4 Gtf2ird2 Kcnj2 Col15a1 Magi3 Fosl2 Sstr1 Nfic Olfml2a Rasgrf1 Gnao1 Dgat2 Epha6 Neto1 Ddah1 Slc32a1
Rasd1 Gata3 Pcdhga12 Sp7 Dlx2 Slc30a2 Mfsd1 Bambi Tgfbr1 Pcdh1 Cdkn1c Neurod1 Eif5a2 Ovol1 Igfbpl1 Chst11 Cdh22 Osr2 Adcyap1r1 Lrat Fbxl5 Dkk2 Ebf3 Slc6a4 Atp7b
Kifc1 Hps5 Abca4 Tssk6 Cbx2 Hoxb13 Kcna1 Hs3st3b1 Pcdh10 Cdh2 Ppm1l Egr3 E2f6 Pou3f4 Bcl11b Bmper Hoxa3 Dusp2 Gadd45g Mto1 Uhrf2 Ppm1e Cdkn2c Cradd Alk
Plce1 Egr2 Adra1a Hoxc5 Tbx5 Cbln2 Nptx1 Cnih3 Tle1 En2 Ier5 Aqp3 Mrc2 Uncx Avpr1a Foxe1 En1 Marcks Ccr9 Evx1 Npy Peli2 Slc35f1 Cryba2 Plekhg3
Nhlh2 Msrb3 Dmrta2 Atoh1 Svep1 Unc5d Lrig1 Cbx8 Lmx1b Gabra1 Gfra1 Htr1b Wnt6 Dpf3 Clock Adcy8 Galnt3 Ppp2r2c Adrb1 Nol4 Irx5 Sash1 Gnal Nfib Eif4g3
Gjc1 Pmp22 Smad3 Rnf2 Gata4 Hoxa2 Barhl1 Snap25 Ntf3 Flrt2 Slc30a3 Six3 Prkag2 Clstn1 Msx1 Entpd2 Bsx Hmx1 Ropn1l Satb1 Ghsr Bin1 Cxcl12 Cxcr4 Ptx3
Htr6 Dcbld2 Gpsm2 Kcnk13 Nxn Hey1 Klf2 Ky Lrba Fgfr3 Nrp1 Sema5b Aqp11 Trpv4 Rasgrf2 Fgfr2 Zic4 Kel Prss12 Tbx20 Prkar2b Kif5c Gpd1 Flt4 Myo5a
Pygb Commd3 Dusp16 Zic1 Rpp25 Htr1a Pcdhga2 St6gal2 Slc24a2 Clcn3 Hoxc9 Lats2 Chst8 Umps Sox7 Vax2 Lhx6 Pax5 Gdf6 Cdh13 Nrp2 Sp8 Nudt11 Bach2 Otx2
Foxd1 Dach1 Lpl Pou3f3 Podxl Dll4 U2af2 Nebl Emilin2 Sycp3 Hs6st3 Chst5 Nefh Cish Scarf2 Igf2 Flt1 Nup50 Alcam Ascl1 Hpcal4 Dusp4 Erp29 Cav1 Suv39h2
Lepr Vgll2 Zic2 Rheb Myc Hoxd10 Foxb2 Plod2 Rprm Glrx2 Zcwpw1 Nr6a1 Ltc4s Grp Unc5b Kcna6 Wnt7a Arid5b Rnf150 Rab31 Evx2 Gfra2 Wnt2b Slit2 Col19a1
Ptprt Pou3f2 Cntfr Olig2 Epb41l1 Olig3 Arx Irx4 Irf2 Kcnq3 Onecut2 Gja1 Pcdhga8 Hoxb3 Hoxc4 Nkx2-3 Gsc Tbr1 Epha7 Tbx18 Bag2 Grb14 Man2a1 Mlf1 Gbx2
Onecut1 Bcl11a Cetn3 Epb41l4b Six6 Rgl3 Igf1r Col12a1 Reln Ptpn13 Neurog3 Pcdhgb5 Hoxa10 Supv3l1 Lsamp Cdh20 Opcml Nkx6-1 Vax1 Nexn Kcnd2 Setd7 Sycp1 Snai2 Lrrn1
Shox2 Nmnat2 Stxbp6 Grid1 Mllt3 Hoxa11 Foxq1 Irx1 Pcdhgb6 Slc39a14 Sema3e Tigd5 Gabra4 Als2 Aebp1 Npnt Bhmt2 Insm1 Nfia Hoxa4 Dmgdh Tal2 Adcy2 Eomes Cdx2
Hoxa1 Neurog1 Rem1 Dlx1 Gad2 Boc Six1 Trim50 Prok2 Zbtb32 Pfdn4 Stk10 Tmem50b Serpine2 Cadps2 Tacstd2 Msh4 Gap43 Dio3 Nags Hoxa5 Sfrp1 Pcdhgc4 Wrn Jun
Prkg2 Rrn3 Fgf8 Foxc2 Dact1 Hes1 Spred1 Gabarap Fli1 Hey2 Fkbp6 Sgk3 Hspa5 Dnaja4 Dlk1 Col4a1 Lhx2 Hoxd9 Gata6 Bmp6 C1ql3 Sim1 Tlx3 Zar1 Actr3b
Hspa1a Mynn Dmrt1 Corin Cacnb2 Rax Nr2f2 Hivep3 Edn1 Ucn Grm8 Man1a2 Sox4 Cd14 Epas1 Hlf Klhdc1 Hoxc12 Lmx1a Bcan Trpc5 Srpk1 Hoxc6 Cntnap1 Osmr Ryr2
Rab6b Lancl3 Ccbe1 Sox18 Purg Efnb2 Fzd6 Hoxb1 Fzd4 Syt10 Pax6 Kcnk12 Hoxb4 Cbx4 Irx2 Nkx1-2 Nfil3 Tifa Metrnl Hmg20a Vsx1 Dpysl5 Robo2 Prdm8 Pax2
Kcnc4 Loxl1 Ascl2 Bmp4 Hoxc10 Ebag9 Phldb1 Nfkbiz Nin Hoxb2 Crisp2 Comp Pou4f2 Pitx3 Hmga2 St8sia3 Ntn4 Cyp27b1 Slc16a2 Isl1 Hspa4l Hspa1b Tal1 Spsb4 Dtx3l
Usp3 Frat1 Mab21l1 Enpp1 Pkp4 Igsf11 Hes5 Moxd1 Cdh11 Dmrt2 Slco3a1 Meox2 Ap1b1 Abhd6 Msx2 Vav3 Znrf2 Hoxc8 Vsig2 Prkcq Sox9 Mpp4 Mat2a Chst2 Nefl
Parp9 Pitx1 Cdc50b Atoh8 Mab21l2 Nrn1 Rgs2 Hs3st1 Loxl3 Pole3 Rgs20 Fras1 Usp1 Plod1 Gp5 Efhd1 Slitrk3 Ocln Irf5 Mdc1 Asb3 Tcf3 Olig1 Colec12 Pcdhgc3
Dlx4 Pcdh8

Set: RNF2 16625203 ChIP-ChIP MESCs Mouse
Study: PMID:16625203
